Camellia hiemalis: curated Gene Ontology annotations
Source: UniProt-GOA
Evidence codes: IDA direct assay

carbon-oxygen lyase activity, acting on phosphates (molecular function, GO:0016838)
- TPS1G (Valerianol synthase TPS1G): enables, IDA PMID:30127518
- TPS1E (Valerianol synthase TPS1E): enables, IDA PMID:30127518
- TPS1A (Valerianol synthase TPS1A): enables, IDA PMID:30127518
- TPS1F (Valerianol synthase TPS1F): enables, IDA PMID:30127518
- TPS1C (Valerianol synthase TPS1C): enables, IDA PMID:30127518
- TPS1B (Valerianol synthase TPS1B): enables, IDA PMID:30127518

sesquiterpenoid biosynthetic process (biological process, GO:0016106)
- TPS1G: involved in, IDA PMID:30127518
- TPS1E: involved in, IDA PMID:30127518
- TPS1A: involved in, IDA PMID:30127518
- TPS1F: involved in, IDA PMID:30127518
- TPS1C: involved in, IDA PMID:30127518
- TPS1B: involved in, IDA PMID:30127518
